Disease: glomuvenous malformation
Species: Homo sapiens
Database: GenCC gene-disease validity submissions
Identifier: MONDO:0007672

Genes (1):
- GLMN (glomulin): strong (autosomal dominant, Genomics England PanelApp); strong (autosomal dominant, Labcorp Genetics (formerly Invitae)) PMID:11845407 PMID:23801931; supportive (autosomal dominant, Orphanet) PMID:11845407 PMID:22092580; definitive (autosomal dominant, G2P) PMID:11175297 PMID:11845407; 1 more
